Transcription factor: ZKSCAN8 (zinc finger with KRAB and SCAN domains 8)
Species: Homo sapiens
Database: ChEA3 tissue library, liver
Content: genes co-expressed with the factor in samples of this tissue

Co-expressed genes (300):
PRP4K, PUM2, ZNF621, SP1, TNKS, OGA, DMTF1, DDX6, NR2C2, PTAR1, MYSM1, ZFC3H1, PNISR, SETD2, NF1, SECISBP2L, NKTR, CCDC14, MARF1, PIKFYVE, UBN2, DDX17, SCAF8, SENP6, PCF11,
TRIP12, TRIM33, CCNT2, RICTOR, SF3B1, RBBP6, RBM26, ZNF217, NUP153, ATM, MED13, STRN, SREK1, KRIT1, ANKRD17, DYRK1A, DICER1, ZNF510, KDM3B, PDS5A, BRAF, LATS1, TMEM131, WAC, RNF169,
ZNF507, MED13L, PHF3, KANSL1, MED23, ZDHHC17, AFF1, BICRAL, HP1BP3, SPG11, MLLT10, PCM1, USP34, CLASP2, WDR26, NCOA3, OGT, ATG14, GOLGB1, ATG2B, ZNF37BP, ZNF146, RALGAPB, UBXN7, BTAF1,
ZNF318, EPG5, SMC5, SCAF11, KDM3A, UBR5, RBAK, FBXO11, BOD1L1, POU2F1, MTX3, XPO4, VIRMA, PICALM, DDX42, NPHP3, NIPBL, ZBTB37, RBM25, ZFP91, SYNJ1, TASOR2, AKAP11, TTC17, YTHDC2,
EPC2, CEP120, AFF4, CHD1, ZNF207, TPR, FOXJ3, SETD5, MON2, FNBP4, FNIP1, TNRC6A, EPM2AIP1, MTR, UBR2, SLF2, RP11-30L15.4, QSER1, PSME4, ZNF655, ZNF24, ICE2, ZNF84, ZFP62, SP3,
MKLN1, TNKS2, DDHD1, LNPEP, DMXL1, KANSL1L, CELF1, MSL1, PHC3, DPY19L3, TUT4, PRR14L, OTUD4, SMCHD1, SYNCRIP, U2SURP, MATR3, HIPK1, TET3, VPS13C, SETX, ZC3H11A, DDI2, PAXBP1, NAA25,
EMSY, TOP2B, SON, CNOT1, PRDM10, USP32, NSD3, VPS13B, ATXN7, CEP290, TRPM7, MTREX, RANBP2, FRYL, TASOR, SRSF11, CEP95, BLTP1, VPS13A, CDK13, ALMS1, CHD6, CEP192, ARFGEF1, TCF12,
RIF1, EP300, INTS2, KIDINS220, MIB1, ASXL2, BRWD3, SIN3A, QKI, FXR1, RELCH, RP11-192M23.1, DCAF17, RP11-488L18.4, ZNF445, PCNX4, N4BP2L2, USP49, PKN2, ZBTB5, PPP6R3, TTC14, REV1, MEF2A, GTF3C3,
KMT2A, SMARCAD1, FKTN, WDFY3, TSC1, GTF2I, RASA1, ZNF37A, ZNF609, ZC3H7A, ARID2, PAXIP1, PURB, ERBIN, SPEN, AHCTF1, ZNF623, USP24, ARHGEF12, REV3L, ZNF417, ZNF326, ALS2, HECTD4, RAPGEF6,
ZBTB44, USP37, RALGAPA1, TAF1, BCLAF1, UBE3A, XPO1, BAZ1B, ANKHD1, DCAF16, ABI2, CEP97, UBP1, UBR3, GIGYF2, BRWD1, ZSCAN30, ATAD2B, ZNF776, YTHDC1, ZNF780B, GAB1, AP1G1, ATP13A3, BIRC6,
GSK3B, PJA2, NSD1, JMY, ELK4, XRN1, ZNF264, AGFG1, POGZ, CLTC, RC3H1, DHX15, NCBP3, IREB2, USP7, RBM12B, ASH1L, CDK19, ZDHHC21, S100PBP, RFX7, HEATR5B, ZNF736, TTC21B, FUBP1,
SMAD4, ZNF224, USP48, RAB3GAP2, SOS1, RANBP9, MDN1, KMT2C, RABEP1, MBTD1, EPS15, ZMYM4, APC, PPIP5K2, HERC2P9, CCDC39, HNRNPA3, ZNF175, LPP, RPS6KB1, RP11-274B21.1, PEAK1, VPS13D, CHD9, SLC12A6
